Organism: Homo sapiens
Source: Harmonizome dataset Pathway Commons Protein-Protein Interactions
Set type: interacting protein
Association: protein-protein associations from low-throughput or high-throughput protein-protein interaction data
Measurement: association by data aggregation

Genes (16):
- ANKS1A (ankyrin repeat and sterile alpha motif domain containing 1A)
- APP (amyloid beta precursor protein)
- CUL1 (cullin 1)
- DNPEP (aspartyl aminopeptidase)
- GANAB (glucosidase II alpha subunit)
- NUDT5 (nudix hydrolase 5)
- PPP1R12A (protein phosphatase 1 regulatory subunit 12A)
- PTPN12 (protein tyrosine phosphatase non-receptor type 12)
- TERF2 (telomeric repeat binding factor 2)
- TNS3 (tensin 3)
- TPP2 (tripeptidyl peptidase 2)
- TRIM8 (tripartite motif containing 8)
- TSG101 (tumor susceptibility 101)
- UBC (ubiquitin C)
- UBD (ubiquitin like modifier D)
- UBE2U (ubiquitin conjugating enzyme E2 U)

Gene set: TRIM47
tripartite motif containing 47.  (NCBI Entrez Gene Database, 91107)
Link: http://www.ncbi.nlm.nih.gov/gene/91107
